# Adenylate Cyclase-Activating Adrenergic Receptor Signaling Pathway (GO:0071880)

Organism: Homo sapiens
Source: Enrichr library GO Biological Process 2026
Set type: genes annotated to a Gene Ontology biological process
Resource: http://www.geneontology.org/

Genes (14):
ADRA2A, ADCY9, ADRA1A, ADRA1B, GNAS, RAPGEF2, CHGA, ADRB3, DRD1, GPR101, ADRB1, DRD5, ADRA1D, ADRB2
